# ICD10:E720

Organism: Homo sapiens
Source: DISEASES (Jensen lab), knowledge channel; confidence from 1 to 5

Genes annotated directly (4):
- CTNS (cystinosin, lysosomal cystine transporter): confidence 5, MedlinePlus
- SLC3A1 (solute carrier family 3 member 1): confidence 5, MedlinePlus | confidence 4, UniProtKB-KW
- SLC6A19 (solute carrier family 6 member 19): confidence 5, MedlinePlus
- SLC7A9 (solute carrier family 7 member 9): confidence 5, MedlinePlus | confidence 4, UniProtKB-KW
